Dendritic cells, Retina
Mus musculus, singleCellBase

Subtypes: Dendritic cell-committed monocytes; Monocyte-derived dendritic cells; Plasmacytoid dendritic cells
Papers: Comprehensive analysis of a Mouse model of spontaneous uveoretinitis using single-cell RNA sequencing
Tissue: Retina

Markers, PMID 31843893 (10):
Asgr2, Cdh17, Cyp26b1, Gcsam, Gm13373, Gm9530, Gpr141b, Gpr33, Hepacam2, Xcr1

Markers, PMID 31843893 (6):
Dpp4, Itgae, Zbtb46, Clec9a, Ccr7, Flt3

Markers, PMID 31843893 (10):
Adcy6, Ccr7, Cdkn2b, Flrt3, Gm10851, Gm13546, Lad1, Nudt17, Scin, Serpinb1a

Markers, PMID 31843893 (10):
- Ccdc162 (coiled-coil domain containing 162)
- Angptl7 (angiopoietin-like 7)
- Cd300c (CD300C molecule)
- Emid1 (EMI domain containing 1)
- Klk1b27 (kallikrein 1-related peptidase b27)
- Dntt (deoxynucleotidyltransferase, terminal)
- Klk1 (kallikrein 1)
- Pir (pirin)
- Sh3bgr (SH3-binding domain glutamic acid-rich protein)
- Cacna1e (calcium channel, voltage-dependent, R type, alpha 1E subunit)
